positive regulation of macrophage chemotaxis (GO:0010759)
Rattus norvegicus, miEAA, GO Annotations indirect mature

microRNAs (4):
rno-miR-190a-5p, rno-miR-27b-3p, rno-miR-290, rno-miR-34a-3p
